sodium ion transmembrane transport
Canis lupus familiaris, Gene Ontology annotations

A process in which a sodium ion is transported from one side of a membrane to the other by means of some agent such as a transporter or pore.

Identifier: GO:0035725
Synonyms: sodium ion membrane transport
Parent terms: is a sodium ion transport; is a monoatomic cation transmembrane transport
Child terms with annotated genes: sodium ion export across plasma membrane (10); sodium ion import across plasma membrane (18)
Aspect: biological process
Evidence codes: IBA biological aspect of ancestor; IDA direct assay; IEA electronic annotation; ISS sequence or structural similarity

Genes annotated directly (4):
- GRIN1 (glutamate ionotropic receptor NMDA type subunit 1): involved in, ISS
- SCNN1B (sodium channel epithelial 1 subunit beta): involved in, IBA; IEA; ISS
- SLC8A1 (solute carrier family 8 member A1): involved in, IDA PMID:17962412; IEA
- UNC80 (unc-80 homolog, NALCN channel complex subunit): involved in, IBA

Genes annotated directly: involved in, IEA (72):
ASIC1, ASIC2, ATP1B1, ATP1B3, CACNA1B, CACNA1I, CNNM4, GRIN2A, KCNK3, KCNK9, LOC607647, MCOLN1, MCOLN3, NALCN, NALF1, OSR1, PKD2, PKD2L1, SCN8A, SLC13A1, SLC13A2, SLC13A3, SLC13A4, SLC13A5, SLC20A1,
SLC24A1, SLC24A2, SLC24A3, SLC24A4, SLC24A5, SLC28A3, SLC34A1, SLC34A2, SLC34A3, SLC38A2, SLC38A4, SLC41A1, SLC4A10, SLC4A11, SLC4A4, SLC4A5, SLC4A7, SLC4A8, SLC4A9, SLC5A1, SLC5A10, SLC5A11, SLC5A12, SLC5A2, SLC5A3,
SLC5A4, SLC5A5, SLC5A8, SLC5A9, SLC6A13, SLC6A2, SLC6A8, SLC6A9, SLC8A2, SLC8B1, SLC9A5, SLC9A8, SLC9A9, SLC9B2, STK39, TPC3, TPCN1, TPCN2, TRPM5, TRPV3, WNK1, WNK4

Genes annotated directly: involved in, IBA; IEA (41):
ASIC3, ASIC4, ASIC5, HCN1, HCN2, HCN3, HCN4, LOC100856702, LOC476416, SCN10A, SCN11A, SCN1A, SCN2A, SCN3A, SCN3B, SCN4A, SCN5A, SCN7A, SCN9A, SCNN1A, SCNN1D, SCNN1G, SLC12A1, SLC12A2, SLC12A3,
SLC6A1, SLC6A11, SLC6A12, SLC6A14, SLC6A15, SLC6A16, SLC6A17, SLC6A18, SLC6A19, SLC6A20, SLC6A3, SLC6A4, SLC6A5, SLC6A6, SLC6A7, SLC8A3

Further genes annotated to more specific terms (15):
- ATP12A (ATPase H+/K+ transporting non-gastric alpha2 subunit)
- ATP1A1 (ATPase Na+/K+ transporting subunit alpha 1)
- ATP1A2 (ATPase Na+/K+ transporting subunit alpha 2)
- ATP1A3 (ATPase Na+/K+ transporting subunit alpha 3)
- ATP1B2 (ATPase Na+/K+ transporting subunit beta 2)
- ATP4A (ATPase H+/K+ transporting subunit alpha)
- ATP4B (ATPase H+/K+ transporting subunit beta)
- SLC9A1 (solute carrier family 9 member A1)
- SLC9A2 (solute carrier family 9 member A2)
- SLC9A3 (solute carrier family 9 member A3)
- SLC9A4 (solute carrier family 9 member A4)
- SLC9A6 (solute carrier family 9 member A6)
- SLC9A7 (solute carrier family 9 member A7)
- SLC9C1 (solute carrier family 9 member C1)
- SLC9C2 (solute carrier family 9 member C2 (putative))
